Gene list: TG(18:0/18:3(9Z,12Z,15Z)/20:4(8Z,11Z,14Z,17Z))
Species: Homo sapiens
Database: Harmonizome dataset HMDB Metabolites of Enzymes
Link: http://www.hmdb.ca/metabolites/HMDB45311
Set type: metabolite
Association: protein-metabolite associations by manual literature curation
Measurement: association by literature curation

Genes (34):
- MGLL (monoglyceride lipase)
- APOC3 (apolipoprotein C3)
- PNPLA4 (patatin like domain 4, phospholipase and triacylglycerol lipase)
- SLC27A1 (solute carrier family 27 member 1)
- CPT2 (carnitine palmitoyltransferase 2)
- LIPE (lipase E, hormone sensitive type)
- DGAT1 (diacylglycerol O-acyltransferase 1)
- CPT1B (carnitine palmitoyltransferase 1B)
- LPL (lipoprotein lipase)
- MOGAT3 (monoacylglycerol O-acyltransferase 3)
- PNPLA3 (patatin like domain 3, 1-acylglycerol-3-phosphate O-acyltransferase)
- PLB1 (phospholipase B1)
- LIPA (lipase A, lysosomal acid type)
- CD36 (CD36 molecule (CD36 blood group))
- CETP (cholesteryl ester transfer protein)
- APOE (apolipoprotein E)
- APOA1 (apolipoprotein A1)
- LIPC (lipase C, hepatic type)
- MOGAT1 (monoacylglycerol O-acyltransferase 1)
- LIPF (lipase F, gastric type)
- DGAT2 (diacylglycerol O-acyltransferase 2)
- APOA4 (apolipoprotein A4)
- CPT1A (carnitine palmitoyltransferase 1A)
- CEL (carboxyl ester lipase)
- LIPG (lipase G, endothelial type)
- PNLIPRP2 (pancreatic lipase related protein 2 (gene/pseudogene))
- PNLIPRP1 (pancreatic lipase related protein 1)
- CES1 (carboxylesterase 1)
- PNLIP (pancreatic lipase)
- APOA5 (apolipoprotein A5)
- MTTP (microsomal triglyceride transfer protein)
- APOB (apolipoprotein B)
- P4HB (prolyl 4-hydroxylase subunit beta)
- MOGAT2 (monoacylglycerol O-acyltransferase 2)
